autosomal recessive limb-girdle muscular dystrophy type 2O
Mus musculus, Alliance of Genome Resources disease annotations

An autosomal recessive limb-girdle muscular dystrophy that has material basis in homozygous mutation in the gene encoding protein O-mannose beta-1,2-N-acetylglucosaminyltransferase (POMGNT1) on chromosome 1p34.

Identifier: DOID:0110292
Synonyms: autosomal recessive limb-girdle muscular dystrophy 15; LGMD2O; LGMDR15; MDDGC3; muscular dystrophy-dystroglycanopathy (limb-girdle) type C3; muscular dystrophy-dystroglycanopathy limb-girdle POMGNT1-related
Parent terms: is a autosomal recessive limb-girdle muscular dystrophy
Evidence codes: IEA electronic annotation

Associated genes (1):
- Pomgnt1 (protein O-linked mannose beta 1,2-N-acetylglucosaminyltransferase): implicated via orthology, IEA based on POMGNT1 (Hsa)
